Organism: Danio rerio
Source: Alliance of Genome Resources disease annotations
Evidence codes: IEA electronic annotation

Associated genes (1):
- rbbp7 (RB binding protein 7, chromatin remodeling factor): implicated via orthology, IEA based on RBBP7 (Hsa)

Disease: X-linked spermatogenic failure 9
A spermatogenic failure that is characterized by male infertility due to nonobstructive azoospermia resulting from maturation arrest that has material basis in hemizygous mutation in the RBBP7 gene on chromosome Xp22.
Identifier: DOID:0061177
Synonyms: SPGFX9
Parent terms: is a X-linked recessive disease; is a spermatogenic failure
